Organism: Xenopus tropicalis
Source: Gene Ontology annotations
Aspect: biological process
Evidence codes: IBA biological aspect of ancestor; IEA electronic annotation; ISS sequence or structural similarity

Genes annotated directly (3):
- dld (dihydrolipoamide dehydrogenase): involved in, IBA
- gpt (glutamic-pyruvate transaminase (alanine aminotransferase)): acts upstream of or within, ISS
- kgd4 (alpha-ketoglutarate dehydrogenase subunit 4): acts upstream of or within, IEA | involved in, IBA

GO term: 2-oxoglutarate metabolic process
The chemical reactions and pathways involving oxoglutarate, the dianion of 2-oxoglutaric acid. It is a key constituent of the TCA cycle and a key intermediate in amino-acid metabolism.
Identifier: GO:0006103
Synonyms: 2-ketoglutarate metabolic process; 2-ketoglutarate metabolism; 2-oxoglutarate metabolism; alpha-ketoglutarate metabolic process; alpha-ketoglutarate metabolism; alpha-oxoglutarate metabolic process
Parent terms: is a dicarboxylic acid metabolic process
